Signature: Colon_Daemen09_35genes
Species: Homo sapiens
Database: GeneSigDB
Description: SuppTable 2 pN-STAGE: 21 genes and 14 proteins selected by MPT1 1 M=microarray data; P=proteomics data; 2 number of occurrences of the gene/protein in the 36 LOO iterations; 3 up/down-regulation for no lymph nodes w.r.t. at least one regional lymph node
Tissue: Colon
Study organism: Human
Platform: affy_U133Plus2
Source paper: PMID 19356222, SuppTable21

Genes (19):
- B3GALT5 (beta-1,3-galactosyltransferase 5)
- CA1 (carbonic anhydrase 1)
- CA2 (carbonic anhydrase 2)
- CA4 (carbonic anhydrase 4)
- CD177 (CD177 molecule)
- CEL (carboxyl ester lipase)
- CLCA1 (chloride channel accessory 1)
- CLCA4 (chloride channel accessory 4)
- CLDN8 (claudin 8)
- FCGBP (Fc gamma binding protein)
- GCG (glucagon)
- INSL5 (insulin like 5)
- ITLN1 (intelectin 1)
- MUC2 (mucin 2, oligomeric mucus/gel-forming)
- PLA2G2A (phospholipase A2 group IIA)
- RARRES1 (retinoic acid receptor responder 1)
- REG4 (regenerating family member 4)
- SI (sucrase-isomaltase)
- SPINK4 (serine peptidase inhibitor Kazal type 4)
